Organism: Homo sapiens
Source: MSigDB 2026.2.Hs, Human Phenotype Ontology

Members (11):
- CDKN2A (cyclin dependent kinase inhibitor 2A)
- CTNNB1 (catenin beta 1)
- CYP11B1 (cytochrome P450 family 11 subfamily B member 1)
- CYP11B2 (cytochrome P450 family 11 subfamily B member 2)
- H6PD (hexose-6-phosphate dehydrogenase/glucose 1-dehydrogenase)
- HSD11B1 (hydroxysteroid 11-beta dehydrogenase 1)
- POR (cytochrome p450 oxidoreductase)
- PRKAR1A (protein kinase cAMP-dependent type I regulatory subunit alpha)
- TERT (telomerase reverse transcriptase)
- TP53 (tumor protein p53)
- ZNRF3 (zinc and ring finger 3)

Gene set: HP_ELEVATED_SERUM_11_DEOXYCORTISOL
Elevated serum 11-deoxycortisol. Increased concentration of 11-deoxycortisol in the circulation. 11-deoxycorticosterone, which is also known as simply deoxycorticosterone and 21-hydroxyprogesterone, is a steroid hormore that is produces in the adrenals and is a precursor to aldosterone. []
Exact source: HP:0025436
